Organism: Homo sapiens
Source: ChEA3, ENCODE ChIP-seq library
Content: genes bound by the factor in one ENCODE ChIP-seq experiment

Putative targets (1149):
ZNF506, WRN, TK1, NUBP2, SHC1, WBP1, LBR, TNRC6B, ZNF626, HSPB6, NRXN2, PPP2R5E, GLCCI1, UBE2B, BAHD1, MRPS12, IL6ST, HYCC1, GDI2, H2AC25, ARFGEF2, AP2A1, PNKD, ERI3, PASK,
NPC2, IFT140, KMT2A, OS9, PIP5KL1, MIR658, LCMT1, H2AX, ZFAND4, H2AC14, TRAPPC6A, LNX2, HNRNPUL1, CCDC102A, RFX2, MIR3912, PPP2R1A, RBM27, ARID4B, TESK2, H3-3B, AAMP, MSANTD4, CNOT1, CYB5R5,
RAB8A, TRAF2, MGAT2, POLR1D, PURG, ZNF253, INTS3, NUDC, POLM, SLC26A2, MIR663A, MOSPD3, IVD, SLC25A42, MFSD12, NEK10, HSF2, DCBLD2, SLC33A1, TSPAN31, KLF10, COPZ1, ZSWIM3, MIR3651, DNAI3,
IGSF9B, PIP4P1, WASHC2EP, DHCR7, SNORD59A, UBALD1, ATP5PD, TSPAN33, WASHC2C, TUG1, EIF3F, DDX39A, ANKRD12, LIN37, RTN4IP1, ATP6V1G1, ZBTB3, H3C1, RPS6KA5, WHAMM, TMX2-CTNND1, SAP30L-AS1, SMARCA2, SPAG7, PHTF2,
ABL1, DCTN4, AKAP8L, JUP, SHPK, TRAFD1, H2BC7, H2BC13, CETN4P, SNORD60, NUCKS1, SLC25A28, ING1, COMMD9, MRTFA, MORF4L2, CUTA, NUDT16, RRM2, H4C1, FKBP1B, ATXN7L3, PPP2R5A, FCHO1, GRN,
CEP192, ZNF436, MTR, ATF4, QPCTL, ARID4A, PIF1, ZNF273, TYK2, ZNF91, OSBP, PDP2, OGDH, DRC3, EMC9, RUVBL1, UBP1, TMEM205, WDR89, LAPTM4A, UNG, CALR, MAEA, ZDHHC5, KLHL12,
ATP5F1E, DDX6, COPS3, MMAB, TIPE1, FLYWCH2, CCT3, RP2, CCT7, YJU2, PRDX6, RCL1, HNRNPAB, EFNB2, CCNF, SIRAL1, FANCF, FASN, CAMTA1, SCAND2P, AEN, DDX50, PTBP1, KAT5, CCDC148,
PIK3R3, STK40, ZNF507, MAP3K3, WDR81, MBOAT2, GTF2H1, AARS1, HSPD1, NGDN, FANCM, EIF4A1, CFAP43, FUT8, DENND2D, HNRNPUL2, WASHC2A, FHIT, CNPY3, SETD5, DDA1, CKAP5, AKTIP, H2BC26, SYNGAP1,
HSPE1, FICD, TOB1, ABCA11P, DCP2, NEMP1, MORN4, RHPN1, KIF1B, HNRNPR, MSMO1, NDUFAF2, TCF3, RRBP1, CLUHP3, MAPK9, BCL2L1, ESCO2, LAMTOR1, TMEM38A, HEXIM2, ANKRD54, KPNB1, CYB5A, TCP1,
GSTO2, H2BC3, DCAF11, ORMDL2, H3C11, KLHL25, ATP6V0D1, PSPH, ATPAF2, YJU2B, MPV17L2, MIR4258, SRM, ORC6, SIRT2, KATNB1, SLC2A8, ZNF92, HEMK1, GOLGB1, EPM2AIP1, TARS1, BCAS3, PLPBP, GNS,
CDC23, VPS26B, CETN2, PRPSAP2, PSAT1, TOM1, CEP164, TPD52L2, TMTC4, PLAG1, ILF3, MYH10, TTC9C, DNAJC8, SLC39A3, MIR3652, ZNF689, H1-2, AGPAT5, CEP131, SOCS5, CLTA, CCNYL1, HRAS, ANP32E,
PAIP2B, PAK4, KIAA0319L, ALG11, HAGH, SP1, DUSP7, TXNDC16, NOL6, KLHDC10, CHAF1A, ALKBH7, IARS1, PABPN1, POGLUT2, ALKBH6, AKAP13, ATP6AP1, SLC36A1, TOM1L2, HNRNPL, ANKZF1, GLA, RFX1, ZNF736,
PSMB3, NUDT18, PRR11, ZNF100, RNFT2, CETN3, G3BP1, CDC25C, BBS12, LZTFL1, STK11, TXNIP, MACO1, CEP162, MFSD1, LRRC56, FKBP14, CABIN1, FOXN2, PDIA6, ANKHD1-EIF4EBP3, NPTN, MTMR4, RMI1, ABTB2,
ANKRD39, H2BC15, RAP2A, XIST, UBE2S, GET4, DAZAP2, OSBPL2, RNASEK, ATP6AP2, ATP6V1E1, HJURP, GLRX5, MRPL37, PNKP, SFXN5, LSM4, MIIP, ZNF138, STARD3NL, XAB2, AP3M2, PRPF40A, DGCR8, NUCB2,
ZNF675, CYTH2, BLM, YIF1A, ADRM1, RSBN1L, MEGF9, DOLPP1, ZNF141, MZT1, ZMYM2, FBXO11, ACTR1A, GYS1, STIP1, LAMP1, DRC9, AK2, POP5, NCAPD3, FKBP8, CCT6A, ADD1, RNF5P1, CHD6,
TOMM40, TOP3A, MNS1, TLE4, MAP4, IFFO1, EIF2B2, CCNB2, SARNP, H2BC5, PGP, RAB5B, MCM5, ABHD17B, KHSRP, CYB5B, CCDC66, PACSIN2, CHCHD7, TULP3, TDRKH, EIF5, NMT1, CCNL2, DCAF15,
ZNF724, CKS2, ZNF687, GATAD2A, GGPS1, R3HDM1, GPRASP3, ZMYND8, RBM48, EXOC4, HNRNPK, FAR1, OSGEP, DCAF7, CTSA, PEDS1, SNHG10, RNF181, PNRC2, PSME3IP1, SYVN1, PTPDC1, TBC1D10B, PLEKHA8, RHOQ,
H2AC13, BORA, SNRNP40, PCYOX1L, KMT2E, ZFYVE21, HNRNPH2, USP5, ZFP64, CDKN3, CKAP2, COTL1, ANKRD11, NEK7, ANP32A, PER2, RBM14-RBM4, BAZ1B, SLC35A5, SP2, PEDS1-UBE2V1, EBP, SPPL3, MTFR2, NFKBIB,
ZNF680, COQ7, E2F3, PPP1R3F, ASPM, TOB2, ZBTB5, MRPL51, HIBADH, GLO1, ZNF57, KANK3, PIN1, CREB3L4, ZSWIM1, SLC25A19, TSPAN15, BRD8, CCDC159, CDC6, GGCT, BIVM, PHF20, SMAD2, PPIA,
POLR3K, H4C13, TLE3, LCA5, ERAP1, TMEM97, LMBR1L, H2BC4, CNOT3, USP1, HGS, ZFTRAF1, HMGCR, NRDC, OLMALINC, GRK6, CEP44, UGP2, H2AC6, SPG21, ZNF473, ZNF430, SPC25, RAP2B, RTN4,
MAGI3, FOXK2, ATP5IF1, FOXO1, VPS33A, FKBP3, OGFOD1, KBTBD8, ZNF574, H2BC10, SNORA48, CYP2R1, APEX1, ARHGAP19-SLIT1, INSIG1, MTOR, CDC45, PLIN3, PPP1R7, RGS9BP, ELP4, TPX2, SUN1, ZRANB3, HMGN3,
MLH1, GPR180, NAIF1, OXSR1, GALNT18, TUBB4B, PAN2, CEP68, DPH2, ARAF, RMI2, ZCCHC17, EFCAB6, ZBTB20, OPA3, SPC24, NCKAP1L, MED29, TTK, ERP29, RAB40C, CDR2, XRCC3, DNAJB11, FDXR,
DUSP10, ZNF785, DBP, TMEM217, PAF1, METTL17, HMGB1, PMF1-BGLAP, ERV3-1, CEP152, MTRR, BTD, ATP7B, MTMR12, CDK4, H2AC16, MSL3, HSPA2, ERCC2, TMEM161A, TROAP, ARVCF, TMEM94, HMGB2, TMX2,
SUFU, FER, KMT5A, WDR45, TRIM9, KPNA2, GPR137C, MIR4479, HDAC1, PDE6D, SRP9, SRGAP2B, TRAPPC2L, HPS1, ARHGAP19, KIF24, STX5, RAB4B-EGLN2, AASDHPPT, CENPA, BUB1, THAP9, ACYP1, GBF1, NDUFS8,
PDXP, ZMYM5, CCNG2, SGO1, EML2, ISCA2, RPA2, STXBP5, ZSCAN20, KLF5, PITRM1, CCT6A2P, NIPAL3, PXMP4, KMT2E-AS1, MCOLN1, RBM15, SCAI, BLOC1S1, BHLHE40, ATF7IP2, CBLB, CKS1B, FAM111B, CENPM,
CLN3, RRAGB, HACL1, CHCHD2, H2BC12, PSMA5, CSE1L, ACAP2, CENPK, TOMM40L, ZNF737, PARP3, ZNF431, TIGD3, CEP57, CTTNBP2NL, PC, HOXB7, MIR4442, MRPL18, PRR14, TDP1, KAT7, PPP6R3, SEL1L,
JPT2, SAXO6, DROSHA, ISOC2, ALDH4A1, MVD, SSR3, PEX1, DCAKD, PMF1, HNRNPUL2-BSCL2, HEXA, WDR6, CNNM2, UBALD2, ARMC1, GATAD2B, PCNX3, HSPE1-MOB4, DNAJB5, SNORA84, KCTD7, SP3, UBE2T, ELAVL1,
SNRPA, ZNF77, ZNF695, PRR13, MANF, RSPRY1, CENPF, ALDH6A1, SFN, FLAD1, PSMA3-AS1, ANKRD27, KLF7, RUVBL2, ZNF493, C1QTNF6, TRIM68, HSCB, GOT1, FRYL, CTNND1, ABCA7, NBR1, VCP, GALNS,
H1-4, PWWP2A, TPCN1, FAM161A, PRPF8, NCAPD2, PYCR2, SANBR, KLF6, AGPAT1, RCN2, MON1B, ELAC2, LRRC45, EIF2AK3, HNRNPA1P10, CCDC137, BAX, SMCR8, STRIP2, MAP3K11, ANKHD1, SPTLC2, MATCAP1, PKP4,
RRP9, KIF20A, LIN52, ZBTB7B, THAP8, GOLT1B, MVP, NUP98, RNF6, PODNL1, MSH2, ACOT8, MPHOSPH8, MCM3, UVRAG, NUDT2, MPND, PNN, ZNF267, ZNF292, STAT3, SNRNP25, SGTA, ZNF143, EVI5L,
ENPP4, ZNF837, ZNF101, CDCA3, RUMY2, CNEP1R1, BMAL1, VPS35, G6PC3, SPSB3, EXOSC1, CDK2AP2, MRPS30, HSPBAP1, ZNF8, PCF11, METTL13, RUMY1, CTNS, AP5Z1, ZNF775, CANX, RNF13, UFD1, RPN2,
RAB40B, SNORD104, COX6B1, SLC25A38, ATP6V1H, SHKBP1, CDC20, KBTBD3, H3C3, FAM204A, NLK, PPP2R5D, NARF, TECPR1, PPWD1, ZBED5, SPRYD3, POLD4, DNM2, PGAP2, CCNK, PTMA, H2AC12, ABHD2, KRABD5,
MYH9, SS18L2, ZDHHC16, H3C10, SKA2, ORC2, MTHFR, TRIP10, ZSWIM4, SLC46A3, ASF1B, VBP1, MIR22HG, YWHAQ, NF2, RAB39A, H2AC7, LCN12, RAB3A, MXD4, LMAN2, CCNB1, GET3, CBX5, GBA1LP,
AGFG2, CDCA2, ZNF85, DDOST, RNF34, CKAP2L, H2AC15, PLCL1, GNA12, ATF7, SLC49A4, ERCC8, ROGDI, IFT27, AFMID, ENSA, MIR4482, OIP5-AS1, SACK1D, GOLPH3L, PCNT, KCTD2, PTMS, KCNAB2, HERC3,
KDM4A, FBH1, MORC2, FDFT1, H2AC17, NUDT21, HSD17B12, ATP5F1B, FAM76B, CALU, ARL13B, PNPO, NEURL2, CCDC25, RPLP0, RPL18A, GTPBP1, CREB3L2, MED30, H2BC11, SELENOI, SAP30L, MAMSTR, FASTKD3, NUDCD2,
TMEM53, H3C2, THOP1, NT5DC2, ZBTB40, ZDHHC12, F11R, OTUB2, ZNF195, PLD6, KCTD9, KANSL2, SLC11A2, ZNF691, GLTP, NUMB, DPP3, TTLL5, NFATC2IP, SNRPD2, SERTAD1, DERL3, ATP5MC1, OSCP1, IP6K1,
AMDHD2, AKAP8, ST3GAL3, STT3A, UBAP2, DNAJC13, SDF2L1, HMGCS1, TTBK2, PPM1B, BRPF3, ATP6V0B, HNRNPC, PDZD7, HSPA5, VPS11, KAT6B, CLCN6, RERE, IER5L, RAB11B, MARCHF2, PRR12, TBC1D22B, FNBP4,
HLTF, HINFP, ATG3, RBM4, MVK, RECQL, RBM42, PRKACA, H2AZ2, H2AC11, UBE2Q1, BABAM1, MED24, MIA-RAB4B, WWP2, MRPL34, TTF2, MIR638, IMMP1L, TMEM60, ANKRD16, USF3, TMBIM6, IDI1, SFXN3,
H2BC8, CTPS1, WIPI1, EGR1, MCCC1, NR3C2, SUMF1, P4HB, STARD7, RPL36AL, NFE2L1, TOP2A, MTHFD2, RBL2, ETV5, RFWD3, SCARNA13, FBXO5, TMEM160, MPZL1, TMPO, H2AC4, PJA2, SLC38A7, ATG9A,
ZNF44, JPT1, DPF3, INTS4, ANAPC5, RAD9A, MARCHF8, ADGRF3, RCBTB1, GIPC1, BUB3, ZNF774, TRAF7, TCERG1, SNORA50C, DDX54, TOP2B, MXD1, SNX32, MAF1, NUDCD3, BBX, CHEK2, SWSAP1, LMCD1,
DHCR24, PSMD4, WDR62, ZNF76, CDK5RAP3, SNRPF, KMT5C, RBX1, CHD8, YPEL2, ILF2, SLC25A25, BRIP1, XPO1, WASF2, ABCB8, H2BC14, FAM117A, USP16, RNF26, MRPL4, CAT, SFPQ, MIR3153, HNRNPA1,
PGD, PHPT1, LRCH4, DVL2, DIAPH3, DRC10, RRAGC, CYLD, RUMY4, LMLN, IBTK, PPM1K, VRK3, LENG1, ID2, SLC39A1, CCDC85C, SH3GL1, TPRG1L, TPP1, STIL, HMMR, KCNQ1OT1, DCUN1D4, RND1,
H3C4, MIR3143, HBP1, ARL6IP6, NCOA2, NPM1, PHF14, ZNF519, BPGM, MED19, DYRK1B, ATP6V1C1, ZNF738, ZNF526, H2AC8, PPFIBP1, AFF4, DCAF4, FBXO8, DAPK3, TADA2B, CLCN7, CHCHD6, FH, EDEM3,
H2AJ, ZNF555, YBX1, ZNF789, RBM14, WFS1, HOMEZ, SLC35B2, SHARPIN, UBE2C, KIF18B, NSDHL, H3C8, ZNF678, NFYA, PDK2, NR2C2, KDM4B, PLEKHH3, ZNF564, HINT2, ACTL6A, DHX35, CEP89, CDC25A,
RPUSD4, ZNF714, GTF3C5, NCDN, CCDC61, PCLAF, SNAI3-AS1, ACAT2, PRMT5, ARL16, TMEM116, FAHD1, RASSF7, ABHD8, RAD51B, TPRN, RAB4B, TARS2, HPS5, FBXO24, POC5, RMND1, GPR108, HSP90B1, COMMD8,
H2BC17, SORT1, INCENP, TBCCD1, ZNF107, BLOC1S3, SARS2, NPHP4, TMEM45A, FRMD5, CFAP184, MPRIP, EFCAB11, RNF20, PRADC1, RALGPS1, GSK3B, PANK2, SETD3, COQ8A, PRMT1, FYN, KDM4C, QRSL1

Experiment (factor, cell type, genome): FOS GM12878 HG19
